# protein localization to centrosome

Organism: Homo sapiens
Source: Harmonizome dataset GO Biological Process Annotations 2015
Set type: biological process

A process in which a protein is transported to, or maintained at, the centrosome. (Gene Ontology, GO_0071539)

Genes (8):
- AURKA (aurora kinase A)
- BBS4 (Bardet-Biedl syndrome 4)
- C2CD3 (C2 domain containing 3 centriole elongation regulator)
- CEP83 (centrosomal protein 83)
- HOOK3 (hook microtubule tethering protein 3)
- PCM1 (pericentriolar material 1)
- SNX10 (sorting nexin 10)
- STIL (STIL centriolar assembly protein)

Link: http://amigo.geneontology.org/amigo/term/GO:0071539
